# ZNF280C (zinc finger protein 280C)

Organism: Homo sapiens
Source: ChEA3 tissue library, upper GI
Content: genes co-expressed with the factor in samples of this tissue

Co-expressed genes (300):
TUBG1P TPT1P1 RP11-136C24.3 GAPDHP2 RP11-416H1.1 RP1-97D16.1 RAC1P1 THSD7B DCDC2B ADAM18 LOXHD1 FOXI2 ACTN3 RP5-1107A17.2 GRM2 RPL7AP14 NOTCH2P1 NPM1P46 RMND1 BORCS7-ASMT PPIAL4G RP11-307P22.1 CRYGD FAM120C NKX2-1
RP11-814E24.1 CLYBL EN2 PNKDP1 PRMT8 RP11-415K20.1 ZMYM3 HMGB3P20 NPM1P8 ZNF609 UNC93B6 UBALD2 RAB23 LIN28A ENPP7P8 NPM1P21 MROH7 STX2 GUCY2F STX18 SPATA2 RP11-90D4.4 HOXB13 RP11-883G10.1 GOLGA6L7
PGPEP1 POU3F1 BTBD19 FKBP1C RASL10B HOOK1 RPL22P11 AC073065.3 SPATA33 KRABD1 RP11-697N18.1 WFDC8 UBA6 SCN1A AKIP1 BCAT2 POU6F2 CYP2T1P MARCHF5 UBE3D SORCS2 TIGIT TXNRD3 EMC8 AC013439.4
PRRT1 ABHD15 PUDP SNX27 WNT2B GLMP RPS3AP44 RSPO1 DLGAP3 RASL11A MRPL48 DLAT EMID1 RP11-361M4.1 SH3KBP1 EVA1C FAM9A MAML3 PITPNM1 RNF170 FAM181B NUPR1 TMEM116 NOL11 KRABD5
SFXN3 MTND6P18 ZNF226 SLC27A1 MDC1 AC021106.1 RPL23AP18 PALS1 ZNF677 PAPOLA HLA-V AL353662.1 TCF12 PNCK RGS14 PYROXD2 TSGA10 SLC15A4 POU2F1 HSP90AB3P RPS10P2 CCDC106 FAM169BP CCDC144NL PLPP4
RPL21P17 UFC1 RP11-208P4.1 ACP6 CCDC74A AC013267.1 CSMD3 ST6GAL2 INKA2 SLC27A4 RNF181 TOMM20 LAGE3 SMIM20 SLC16A2 GALNT17 PLEKHM3 WEE2 TMIE SLC1A1 BAMBI CMC2 CCDC60 RP11-492D6.3 NLRP8
SPOPL ABCD2 FLRT2 MTA1 TPGS2 IRS1 RP5-864K19.6 B3GALNT2 ZNF438 SRGAP2D TDP1 TARM1 FAM167A RPL27AP5 NDUFB4P11 SKA3 RAVER2 NCAN POLR3F MICAL1 AC004386.4 FHOD1 IFIT1 FBXW10 VPS41
CTD-2192J16.22 TEAD3 WIPF1 UFSP2 PHYHIPL PLPP6 AP2A2 WDR75 AOC1 PZP2P GPATCH1 SH2D7 SIM1 TAF12 RCVRN AP000436.4 STK31 RPL12P38 PTGIS CABP1 EDA2R NPAP1P3 NXT2 CA5BP1 PHLPP1
CLEC2D PWWP2B MAPK15 ZNF585B NDUFA5 LILRA5 KANSL3 KANK3 IDH3G TCEAL1 OR7E59P KCNJ6 SOX13 PCMTD1P7 RP11-512G4.1 DDX43P2 UQCRFS1P2 CMB9-22P13.1 RPSAP66 ATOSB RP11-290L7.5 RP3-499B10.3 PTCHD3P2 RP11-2I17.1 RP11-131J4.12
DRC11 PSG11 TREML2 SLC5A2 SPRED3 SCN1B MAP3K1 RP11-296E7.1 FAAP24 EFHB SP9 GPR15LG RP11-730B22.1 ZNF696 OR52A1 LYPLA1 POLR2M SLC24A4 RP11-270M14.1 AC017081.2 AMZ1 PHKB ANKRD54 IGF2BP2 PYURF
WDR91 AC008074.1 AC016708.2 TNIP3 PRSS53 TXN FOXB1 SERTAD4BP TONSL DVL2 AZIN1 EMILIN1 COMMD3 CYP8B1 CTD-2194F4.2 UQCC4 DAB2 CASP9 HRC KRT18P61 AVPI1 MORN1 ZNF644 PRR34 DLG5
ITGB6 ERLN ZNF503 NLRP11 NOSTRIN SCFD2 IL17D ZBTB38 RPL23AP66 FAM131A SSBP4 RP11-498M14.1 USP9YP4 NPM1P25 CCR5 GRK3 RAD51AP1P1 AC240274.1 CCSAP MAN2B1 SMNDC1 WDR54 RPS24P17 HTR7P1 NUP210L
